# GZF1 (GDNF inducible zinc finger protein 1)

Organism: Homo sapiens
Source: ChEA3 tissue library, other lower GI
Content: genes co-expressed with the factor in samples of this tissue

Co-expressed genes (300):
BPNT2, MARCHF5, SS18, TNKS2, PIGK, USO1, MAP3K7, ATAD1, BTBD1, SLC71A1, IPO8, VAMP7, WDR26, TRAPPC6B, PRKAR1A, PLEKHA8, FHIP2A, TRMT1L, UBE2D3, SCYL2, DCTN4, PPP3CB, ZXDB, RNF139, ZBTB33,
AFF4, MTMR6, PPP3R1, TRPC1, ADAM10, BNIP2, MOSPD2, SLC36A4, POLR2M, MANEA, PJA2, MEX3C, KLHL9, PLAA, RANBP9, TMX1, C5orf22, UBQLN1, UBE2G1, TMX3, FBXL3, UBE4A, UBA3, RB1, CCNJ,
STRN, HAUS6, GNPDA2, MTFR1, CEP120, MAPK8, FBXO30, DESI2, PRKCI, IDE, ZMPSTE24, TIGD7, ZKSCAN8, ZNF449, ZFP28, LYSMD3, CLDND1, WDR47, OSBPL11, ASB7, TENT2, NMD3, HSPA13, LATS1, IMPACT,
ZHX1, RPRD1A, PTPN11, NEDD1, CUL3, KCTD9, BROX, SLC25A46, LTN1, ZBTB21, ZBTB2, QKI, FBXO11, PRKD3, XPO4, ZNF25, RAB12, MFN1, LARP4, ELOVL5, ABCE1, DCUN1D4, PAIP1, TMED2, RNF38,
C6orf120, TBC1D23, ATF2, ADAM17, ZBTB1, PRKAA1, ZMYND11, WDR75, POT1, CNOT6, TBK1, CHM, MFAP3, LEMD3, TRAPPC13, SLC30A9, FKTN, SLC30A6, MARCHF7, MBTPS2, GNA13, ZBTB11, SLC35A5, CDC50A, UBXN2B,
FRS2, RAB10, SMARCAD1, PTAR1, RBM27, CHIC1, CACNA2D1, TASOR, GOLT1B, BMI1, CLOCK, MAP4K5, CPNE3, CUL4B, TMEM106B, ZNF146, DDX3X, TWF1, TNPO1, PRDM10, GABPA, IGIP, NUFIP2, AP1G1, GSPT1,
SEC24B, TMED8, ZNF654, UHMK1, UBE2D1, PDCD6IP, RC3H2, CANX, PPP2R5E, ZC3H7A, RYK, YTHDC2, HCFC2, SPATA31H1, SOCS4, ITGB1, MTMR2, PTPN12, GPR180, SOS1, CALM2P2, WDR36, CHUK, RBM18, RWDD4,
KATNAL1, TAF5, NFYA, FEM1C, FBXO28, ZBTB6, TRUB1, ACTR3, GRSF1, RAB22A, TMED7, RALGAPB, YIPF6, MAP3K2, RANBP6, CGGBP1, RBMS1, FGF2, MMGT1, MYSM1, NR1D2, SEL1L, PURB, TMEM263, EFR3A,
ETV3, OSBPL8, RIMOC1, ATP6AP2, CERT1, UBA6, ATP11C, FAM8A1, COG6, ATP6V1C1, ASXL2, WAC, CLDN12, C5orf15, SIRT1, ANKRD13C, TRIM23, DPP8, NUP58, ZBTB41, LANCL1, PAPOLA, RBBP9, SMARCA5, SPART,
FAM13B, SLC7A6, IBTK, EPS15, STYX, RNF146, ERGIC2, ZNF12, ZBTB26, KPNA4, SLC19A2, AKAP11, GNAQ, RAB5A, MINDY3, NUP54, SMAD4, CDC27, SEPTIN10, DCLRE1A, ZNF41, EPC2, RASA1, PIK3CA, MSL2,
IPO7, CAMSAP2, SMIM13, UBA5, NRAS, UBTD2, CLIC4, TADA1, HS2ST1, TRIM33, BRAF, G3BP2, INTS8, MOB1B, NCOA3, CDC23, TRAK2, SLC30A7, RNF111, C2CD5, ARPP19, CRYZP1, AGPS, EXOC5, RNF11,
PYURF, SLC22A15, CAPZA1, PDS5A, ZDHHC17, PPP4R3B, PRRC1, KDM1B, ZNF770, DIMT1, RRM2B, FBXW2, SACM1L, G3BP1, RAP2A, KLHL7, AIDA, FAM20B, CDC73, ZNF17, CBFB, CUL2, USPL1, GTF2A1, PPP2R2A
